Organism: Saccharomyces cerevisiae S288C
Source: Gene Ontology annotations
Aspect: molecular function
Evidence codes: IBA biological aspect of ancestor; IDA direct assay; IEA electronic annotation

Genes annotated directly (3):
- CDC10 (septin CDC10): enables, IDA PMID:12665577
- YAP1801 (Yap1801p): enables, IEA; IBA
- YAP1802 (Yap1802p): enables, IEA; IBA

GO term: 1-phosphatidylinositol binding
Binding to a phosphatidylinositol, a glycophospholipid with its sn-glycerol 3-phosphate residue is esterified to the 1-hydroxyl group of 1D-myo-inositol.
Identifier: GO:0005545
Parent terms: is a phospholipid binding
